Organism: Xenopus tropicalis
Source: Alliance of Genome Resources disease annotations
Evidence codes: IEA electronic annotation

Associated genes (3):
- mapk1 (mitogen-activated protein kinase 1): implicated via orthology, IEA based on Mapk1 (Mmu)
- acvr2a (activin A receptor type 2A): implicated via orthology, IEA based on Acvr2a (Mmu)
- sox11 (SRY-box 11): implicated via orthology, IEA based on Sox11 (Mmu)

Further genes annotated to more specific terms (2):
mymk, tgds

Disease: Weissenbacher-Zweymuller syndrome
An osteochondrodysplasia that results in shortened long bones and distinct facial abnormalities.
Identifier: DOID:4258
Synonyms: cleft palate 1; glossoptosis, micrognathia, and cleft palate; Piere-Robin syndrome; Pierre Robin's Sequence; Pierre Robin malformation; Pierre Robin Sequence
Parent terms: is a syndrome; is a osteochondrodysplasia; is a Jaw Abnormalities
Child terms with annotated genes: Carey-Fineman-Ziter syndrome (1); Catel Manzke syndrome (1)
